Organism: Drosophila melanogaster
Source: Gene Ontology annotations
Aspect: biological process
Evidence codes: IBA biological aspect of ancestor; IEA electronic annotation; IMP mutant phenotype; ISS sequence or structural similarity

Genes annotated directly (9):
- CG31249 (uncharacterized protein): involved in, IBA
- cbc (crowded by cid): involved in, ISS; IBA
- Tpt (tRNA 2'-phosphotransferase): involved in, ISS; IBA
- Archease (archease): involved in, IBA
- Tsen15 (tRNA splicing endonuclease subunit 15): involved in, IEA
- RtcB (RtcB RNA ligase): involved in, IEA; IBA
- RNaseZ (Ribonuclease Z): involved in, IMP PMID:14715923
- Tsen34 (tRNA splicing endonuclease subunit 34): involved in, IEA
- Tsen2 (tRNA splicing endonuclease subunit 2): involved in, IEA

Further genes annotated to more specific terms (1):
- Tsen54 (tRNA splicing endonuclease subunit 54)

GO term: tRNA splicing, via endonucleolytic cleavage and ligation
Splicing of tRNA substrates via recognition of the folded RNA structure that brings the 5' and 3' splice sites into proximity and cleavage of the RNA at both the 3' and 5' splice sites by an endonucleolytic mechanism, followed by ligation of the exons.
Identifier: GO:0006388
Parent terms: is a RNA splicing, via endonucleolytic cleavage and ligation; is a tRNA processing
Child terms with annotated genes: tRNA-type intron splice site recognition and cleavage (3)
